Organism: Mus musculus
Source: Gene Ontology annotations
Aspect: biological process
Evidence codes: IDA direct assay; IEA electronic annotation; IGI genetic interaction; IMP mutant phenotype; ISO sequence orthology; ISS sequence or structural similarity

Genes annotated directly (25):
- Ash1l (ASH1 like histone lysine methyltransferase): acts upstream of or within, IMP PMID:26333994
- Cdh1 (cadherin 1): involved in, IMP PMID:22378759
- Cited2 (Cbp/p300-interacting transactivator, with Glu/Asp-rich carboxy-terminal domain, 2): acts upstream of or within, IMP PMID:16579983
- Ctsb (cathepsin B): acts upstream of or within, IGI with Ctsl PMID:9310336
- Ctsl (cathepsin L): acts upstream of or within, IGI with Ctsb PMID:9310336 | involved in, ISS
- Dcaf13 (DDB1 and CUL4 associated factor 13): involved in, IDA PMID:35932979; IEA; ISO
- Dedd (death effector domain-containing): acts upstream of or within, IMP PMID:21135503
- Epor (erythropoietin receptor): acts upstream of or within, IDA PMID:17300687
- Ghrl (ghrelin): involved in, ISS; IEA; ISO
- Ghsr (growth hormone secretagogue receptor): involved in, ISS; IEA; ISO
- Il11ra1 (interleukin 11 receptor subunit alpha 1): acts upstream of or within, IMP PMID:9500603; IMP PMID:9679067
- Junb (jun B proto-oncogene, AP-1 transcription factor subunit): acts upstream of or within, IMP PMID:10022836
- Kiss1 (KiSS-1 metastasis-suppressor): acts upstream of or within, IMP (occurs in stromal cell; occurs in uterus) PMID:24830702
- Lif (leukemia inhibitory factor): acts upstream of or within, IDA PMID:1522892; IMP PMID:1522892
- Mapk1 (mitogen-activated protein kinase 1): involved in, ISO
- Mapk3 (mitogen-activated protein kinase 3): involved in, ISO
- Ndrg3 (N-myc downstream regulated gene 3): involved in, IMP PMID:29096585
- Parp1 (poly (ADP-ribose) polymerase family, member 1): involved in, IMP PMID:34580230; IEA
- Parp2 (poly (ADP-ribose) polymerase family, member 2): involved in, IMP PMID:34580230; IEA
- Pla2g4a (phospholipase A2, group IVA (cytosolic, calcium-dependent)): involved in, ISO
- Ptgis (prostaglandin I2 (prostacyclin) synthase): acts upstream of or within, IDA PMID:10385625
- Ptgs2 (prostaglandin-endoperoxide synthase 2): acts upstream of or within, IMP PMID:10385625 | involved in, ISO
- Ptn (pleiotrophin): involved in, IMP PMID:28657144
- Tcf23 (transcription factor 23): acts upstream of or within, ISO PMID:24571987
- Tppp3 (tubulin polymerization-promoting protein family member 3): involved in, ISS; IEA; ISO

Genes annotated directly: involved in, IEA (6):
- Ndp (Norrie disease (pseudoglioma) (human))
- Stc1 (stanniocalcin 1)
- Stc2 (stanniocalcin 2)
- Bsg (basigin)
- Ppard (peroxisome proliferator activator receptor delta)
- Vdr (vitamin D (1,25-dihydroxyvitamin D3) receptor)

GO term: decidualization
The cellular and vascular changes occurring in the endometrium of the pregnant uterus just after the onset of blastocyst implantation. This process involves the proliferation and differentiation of the fibroblast-like endometrial stromal cells into large, polyploid decidual cells that eventually form the maternal component of the placenta.
Identifier: GO:0046697
Synonyms: decidual cell reaction
Parent terms: is a developmental process involved in reproduction; is a tissue development; is a animal gross anatomical part developmental process; part of maternal placenta development
